Factor: HEXIM1 (HEXIM P-TEFb complex subunit 1) (part 6 of 6)
Species: Homo sapiens
Database: GTRD 20.06
Method: at least one ChIP-seq meta-cluster of the factor in the promoter, -1000 to +100 bp from the transcription start site

Bound genes, continued:
SPATA13, RPL22L1, NRSN2-AS1, GRHPR, THEM6, PAPLN, ENSG00000224157, PRKDC, AC016735.1, ENSG00000257802, SLBP, ZNF271P, ITGA3, AL356652.1, ENSG00000269737, FAXDC2, TDRD12, CEPT1, TSLIG3C, ENSG00000230866, WDR87, ENSG00000255551, BNC2, GRIK5, POLR3G,
TMEM116, ACTL8, SLC12A8, MIR377, CBL, LINC01502, WWTR1, KMT5B, AC140725.1, MYCL, SRXN1, MIR34C, VPS51P13, ENSG00000263125, ZNF426-DT, CDYL-AS1, ENSG00000273015, AL356740.1, LAMA2, NPY1R, ENSG00000217416, NEK2, ANAPC16, SEC11A, MOB4,
RAPSN, RPUSD3, ST6GALNAC3, LOC100419977, SLC12A4, MAST1, NET1, EPB41L1, ARHGAP32, CALCR, SPATC1, CEP95, EIF3L, IBTK, AC009102.2, ENSG00000272502, YAE1, H4C4, TOMM22, CHD8, LINC01993, HELLS, APH1A, JPH1, FAM161A,
RUFY4, INPP4B, ZDHHC22, HSPA9, SNX10, ENSG00000260081, RAB15, MBD3L1, TUBG1, TC2N, MAVS, ZNF395, ENSG00000267404, ENSG00000228782, MYL12A, AKAIN1, RETREG3, SAR1B, TAGLN3, PTGES2, SNORD101, SNORD19C, EMC1, HOXA6, TAF3,
CATSPERG, RAB3A, CHRAC1, MNS1, ZFC3H1, PMAIP1, XRCC3, RPL23AP7, C7orf25, LINC02688, AC012368.1, NISCH, OSBPL6, CNTN5, ZNF569, ESF1, DERA, AC015912.3, GPR199P, VLDLR-AS1, C9orf78, ENSG00000241990, DNTTIP1, CACYBPP3, DYNLL1,
LOC105369728, STK24, ENSG00000279393, LINC02691, MLF2, SOX7-AS1, USP25, LOC101929657, BRAF, SKOR2, SRRM3, CAPRIN2, NSUN7, AAGAB, ENSG00000216687, CAP1, LYRM2, RNF139-DT, ENSG00000227014, TRMT11, BCL7B, HGSNAT, GIGYF1, PRR4, LAIR1,
ENSG00000270919, DENND3, KCTD21-AS1, FYN, ENSG00000256717, ZSCAN2, ANKRD31, ENSG00000258017, PPP6R2, TMEM61, C1orf53, CHRM1-AS1, CRELD1, LOC124903031, AP000282.1, UBA7, ALDH1A1, ENSG00000226553, ZNF248, AL160291.1, CHP1, DNAH8, ZNF90, TMEM214, EPC1,
ZNF770, ENSG00000267375, MAPK10, ITGB5, AFF1, NAPA, SDK2, MYH9, LINC02236, SLC25A39P2, DGCR8, ZDHHC13, HPGD, TSPAN19, CHADL, ENSG00000253341, MTAP, AL645941.1, AL161772.1, GNL2, THAP10, STAM2, RPL41, ENSG00000259430, TRMT6,
BCS1L, TRAM1, INPP1, TBC1D4, FOXP4, WIZ, ZNF554, ENSG00000279940, CCSER1, AC130343.2, ENSG00000236107, ITGB1BP1, ENSG00000122872, EMID1, USP35, AGFG1, FAM25BP, ENSG00000188002, RC3H2, COX16, UGT8, DRG1, TTC21A, FABP5P3, MIS18BP1,
PLA2G4F, PQBP1, CFAP20, LINC01569, ENSG00000273270, PJA2, TRMT5, THAP12P3, DMKN, PLCD3, ENSG00000251038, DDX18, ZNF697, ZNF571-AS1, SLC27A6, RIT1, PRMT5-DT, ARPP19, ENSG00000275540, EBAG9, STX8, PEMT, KLHL20, AC016738.1, VOPP1,
AC004543.1, AC113189.1, RNA5SP409, USH1C, PDE5A, ENSG00000234026, MAP2K6, THAP7-AS1, GPR139, ENSG00000277694, LOC100420423, MPV17L2, ENSG00000231147, COMMD5, ENSG00000250432, DCC, MIR6802, STX1B, SLC2A1, ADAM10, TLCD3A, ORC4, MRAP, RECQL, ENSG00000270993,
CYP2AB1P, NPR3, ENSG00000226142, TMEM79, MGME1, DAPK3, FGF13, URI1, AC093585.1, C3orf62, TRPV3, GMNN, MIR3613, DAP, GK, PSME4, TMEM219, GLUL, IRF6, TMEM25, YTHDC1, QSOX1, ENSG00000237753, ENSG00000269471, UBE2J2,
LOC124907880, LUCAT1, AMN, ENSG00000225938, FLVCR1, ENSG00000281501, PRSS33, GSDME, ENSG00000233437, DENND6B, CORO2B, SNORA7A, MYSM1, BUD23, SYNM, ENSG00000246451, MIR7160, HNRNPD, NDUFC1, AC127496.4, CAMTA2, UBA52, ZNF107, TAFAZZIN, PFN2,
ENSG00000230138, GPBP1L1, AGAP5, LINC00881, FLII, LOC100506271, DDX25, POLM, EPHB2, TAP1, PPP3CB-AS1, DIRAS2, UTP23, AC100793.2, LAMB1, LAD1, ENSG00000270532, LHX2, SPMIP4, DSEL-AS1, PROZ, ENSG00000226356, Z82185.1, LOC124905176, AC008443.4,
LINC01969, ZNF616, UNC93B1, ZNF99, FASN, TOR4A, TMEM59L, TRMO, PLK3, SNN, HAUS5-DT, KHDC4, ALG1, CRBN, COPB1, ENSG00000248121, ENSG00000237130, PEX14, AL365205.4, SSPN, AC022405.1, LRRC71, CNN2, ARGLU1, KLHDC8B,
IRGM, HOXC10, SNORA24B, ENSG00000278667, MRNIP-DT, PYROXD2, ANO10, AL133467.2, BEND3, MYO9B, PEAK1, WDR35, RPS2P8, SRSF12, NDUFA10, DLX6, WAPL-DT, NRXN2, ENSG00000263307, ENSG00000283686, ENSG00000231304, LINC00466, C20orf141, TBPL1, RASSF3-AS1,
ENSG00000224043, P2RY2, ANKH, INO80C, PLCD1, RTN4RL2, CDC20, APLP1, BBS2, PAN3, PRDM10, LINC02470, AL512303.1, SNX25P1, EEF2K, HNRNPUL1, GGCX, SYT8, PRR14, MARCHF8, ID3, ENSG00000215165, RALB, PAX5, RN7SL3,
GAB2, ATPSCKMT, FAM225A, ENSG00000279360, MFSD11, CIPC, CHKB-DT, CHST5, KLK7, KCNH6, ITGB1, ZNF526, ENSG00000224040, ENSG00000249898, LRRC47, CALM1, ENSG00000279713, ENSG00000279227, NPC1, ENSG00000261220, NFIB-AS1, MAP9, GJD3, RTN4IP1, COL6A1,
RPL23AP82, ENSG00000271022, S100PBP, LOC105373346, GLRA3, IST1, COL2A1, MYL7, ENSG00000269590, ENSG00000259132, BUD13, TENT5A, EFCAB10, COIL, ACO1, CTF1, ICE2, ADCY6, TMEM186, GOLGA4-AS1, ABCC13, CARD8, CFAP74, RNA5SP146, HELB,
WDR1, ENSG00000229462, ITPR1, HINFP, NDUFV2-AS1, SLC39A11, ENSG00000226853, COL9A2, ENSG00000270069, AC106789.1, APOLD1, SUPV3L1, SSUH2, LINC03057, AP000640.1, PLSCR1, AC015849.4, RNU6-975P, UGT3A2, ITGA2B, CAPN5, COPS9, KMT2B, AP2S1, ENSG00000233656,
ZNF791, PLD3, GEMIN7, CREB3L1, RAET1K, RAB27A, CHRDL1, XKR6, YIPF2, CUTC, GRHL2, MST1R, HSPA12A, OFD1, ENSG00000243225, ENSG00000133808, HRH2, MACF1, GNG2, CDC20B, PSMD2, ENSG00000270542, TMEM100, MSRA, ENSG00000272562,
TFPI2, DNLZ, ASPHD2, LOC102724135, PIK3R1, RN7SL736P, VILL, SAFB2, SUPT16H, METTL25B, RPL17-C18orf32, DOK7, CNOT10, ENSG00000257405, SPATA4, ELFN1-AS1, ENSG00000231588, IL4R, SPMIP5, LINC02872, POLR3K, FRS2, LAMTOR5-AS1, ZFHX3, USP30,
LOC124904890, ZSWIM2, ENSG00000227685, FAT3, ENSG00000233509, RNF19B, ENSG00000249345, AC011815.1, AL450344.3, DIP2C, AC116025.2, MIEF1, JOSD2, AL358933.1, ENSG00000241946, MRPL54, SHLD1, RPGR, IDS, PGBD5, TXNDC11, ENSG00000254333, PSAT1, C6orf47, UPK1A,
MLLT6, PVT1, AC103739.1, LOC105371240, SH3BP2, ENSG00000248235, RLIG1, RAB39A, MIR5088, PTPN3, ENSG00000278499, ADAM29, ENSG00000280354, CALM2, TIMM10, TAF12, AL023806.1, PIAS1, ZNF234, AL589843.1, FOXD3, TIAM1, DGAT2-DT, TUBA4B, LOC100130357,
FNTA, LOXL2, CPVL, CPNE1, BMPER, KDM7A, B4GALT3, FICD, RPL6, YBX2, PCDH1, ENSG00000106540, AC004908.2, DDX19A-DT, ENSG00000258656, SPINK2, BFAR, P3H1, GGCTP1, LINC01305, EFCAB7, ENSG00000250243, METTL14-DT, LMAN2, KIF21B,
CIRSR, LINC01818, ENSG00000232736, BBC3, AKAP2, MRLN, GCOM1, R3HDM1, SCARNA2, STAM, ZNF385A, AC005901.1, IKZF3, ANKRD45, HSPA6, GLB1L2, CFAP263, TP73, TIMM29, CRMP1, MRPL17, LINC01852, PNKD, APOB, TCERG1,
PDPR2P, UPF1, NFATC1, ENSG00000170919, PPY, ILDR2, KLHDC2, ADGRG3, AC098934.4, NGFR-AS1, ENSG00000166848, ACP6, LANCL2, FAM161B, ZNF557, SEMA4D, DDX49, VIPR1, ZNF672, DDX5, RPLP0, ENSG00000224963, ENSG00000175730, RNF144B, ETFA,
ZNF98, PDZD9, ENSG00000234515, ENSG00000267852, MEF2C-AS1, NUDT19, PCDHGB4, MEF2C-AS2, DHDH, CD63, SMOX, GGT1, PLGRKT, SNORD115-25, SNRPN, BDKRB2, ANGPTL4, UBA6-DT, LOXHD1, S100A16, SLC1A2-AS1, CNGA4, ENSG00000260905, LOC105370455, FBXL12,
ENSG00000200084, ENTPD8, LINC01287, FPGT-TNNI3K, AL137802.2, BMP4, SCFD1, ENSG00000227540, CALCOCO2, RPS6KA5, LIN9, AP1S3, DSP, DNAJB9, ENSG00000235554, NABP1, ENSG00000241889, RNU6-92P, ENSG00000277142, GANAB, SNX11, SLC1A5, DENND1A, SAT1, HADHB,
CHEK2P2, LINC00304, CCNG2, AP000808.1, AC079949.2, MIR759, AC022784.3, ENSG00000250417, LINC03125, ETS1, PLA2G6, SNORA61, PER1, DHX36, SDHAP3, DOK4, NAE1, SACK1E, RABGGTA, AZIN1, ENSG00000254706, TNFRSF13B, TRIM62, NRAS, OVCH1,
METTL4, ZNF765, BRCA2, TDRKH-AS1, PSMA3, INKA2-AS1, AC121761.2, TTC3, ETS2, DSCAM, BEND3P2, TTLL5, PSME3IP1, CSPG5, UBXN11, RALBP1P1, AC012306.2, LOC100421658, DPY19L4, TRIM39, AP001432.1, EHD4, HPS5, SRRD, MRPS23,
CYP24A1, NRG1, AC116351.2, SLC38A11, LOC101927769, ENSG00000266994, SMCR8, NEFHP2, SLC25A5, PDX1, RPL7P3, GPR63, PCBP4, GOLM2, LOC124901619, AURKAIP1, CEMP1, STMND1, FMR1-AS1, KBTBD2, STK32B, RBM17, KIFC1, ASAH2B, CDC42BPB,
AC106799.1, ALOX5, BRD3, ENSG00000248215, FKBP2, ANKRD36, ENSG00000261067, HES3, RN7SKP292, COPS2, ENSG00000253688, ACE, SOCS3, SNX12, ENSG00000270084, MCF2L2, CMTM7, ETV2, CACNA2D4, SH2D5, AC068014.1, OSR2, PRR29, FAM181A-AS1, PFDN4,
NPHP3, AP001267.1, TOX2, RBX1, RFKP3, LINC03053, CLN6, AC005277.1, ENSG00000280116, RARRES2P9, SLC38A4, CD82-AS1, AP3M1, RPL31, LOC105376060, AC134349.1, SUN1, ANKLE2, ENSG00000269954, ELMO1, CASKIN1, ABCC12, GOLGA4, MRPL38, NIPSNAP3B,
LINC01833, RCE1, TRAPPC2, LOC124904917, ENSG00000115239, CLUL1, GARNL3, AC008992.1, MRPS12, ENSG00000231799, SLC19A3, OPA1, MAGI3, GINS2, EPRS1, FAUP3, AC133919.1, TCF3, CLDN25, SMARCD3, SERINC3, SCAANT1, HAUS6, LDHAL6B, KARS1P2,
COX20, ENSG00000236136, C19orf73, HAUS1, ENHO, HECW1, COL23A1, COBL, TAF7, WTAP, AC087741.1, LINC01547, PRKAG1, SLC25A11, KY, ENSG00000265031, LUZP1, LINC02235, EIF3I, VTI1A, YBX1P7, ZMYM6, TUBA3D, HAND2, WDR6,
APLF, ENSG00000230005, LINS1, GGCT, RIDA, GABBR2, ENSG00000213160, ENSG00000237601, C8orf48, AC012363.2, ENSG00000274245, LINC02202, KCNC3, RPL9, VPS13B-DT, MOB2, DCTN6, FSD1L, CCDC34, TEX10, ZNF341-AS1, IFFO1, COL1A1, CRELD2, UBXN2B,
PPP1R12A-AS1, TYW5, ENSG00000271596, PITRM1, CFAP276, HACL2, ENSG00000259275, COXFA4, BKGD, SCARNA7, ASTN2, SLC15A1, BLM, HABP4, FLOT2, ARL17B, ENSG00000250853, CAVIN3, SRPK2P1, NDST2, CD79B, ENSG00000279930, CPAMD8, MUL1, HTT,
PANK3P1, KLHL27, SLC25A4, UTP25, CBX6, PHB2, AL031593.1, NXF1, MIR643, KCNH2, CIBAR1-DT, CSNK1A1, TNPO3, ENSG00000260338, RGS3, PPM1A, LAMP1, KIF23-AS1, KIF25, RCAN1, ENSG00000250645, KCNIP2-AS1, ADGRL1-AS1, FSIP2, ENSG00000271587,
AGL, ENSG00000248118, ENSG00000254887, ARLNC1, ENSG00000268173, NDRG1, PSMD9, HIRIP3, ENSG00000157306, AKIRIN2, WDR7-OT1, PPP1R3D, EFEMP2, AL133396.2, AC079336.1, A2M-AS1, RARS1, TUBGCP3, DYNC1LI2, LOC102724684, COMTD1, PIK3CA, PRKAR2B, PIGZ, ENSG00000251322,
ADRA1D, ATP5PD, MIR454, FKBP14, ZHX2, ARHGEF12, ENSG00000221753, CCDC197, AC080038.2, LOC647132, ZEB2-AS1, ACP2, ENSG00000272269, RNA5SP18, PPARA, ANGEL1, FANCG, B4GALNT4, SKIC2, CHIC2, CHMP4B, C1orf74, WBP1, AARSD1, SRSF2,
SNORA10, ENSG00000283577, RRBP1, AC091849.2, CADM2, ENSG00000225216, NUP54, UTS2B, ENSG00000278822, SLC35F4, LINC02746, RPRD1B, MCHR2-AS1, LINC02074, SLC7A7, RPP38-DT, SCYL1, SEMA3C, ITGB3BP, ARHGEF38, AC009403.2, AP003680.1, MIR6781, ATP13A4, C20orf204,
MIR1237, ADGRB3, YIPF3, CIAO2B, NARF-AS2, ENSG00000250030, TAX1BP1-AS1, NT5C3B, ABHD14A-ACY1, ZNF236, AL020997.2, PDGFRA, HCG9, TRAF6, ODF2L, ENSG00000232352, ENG, GUK1, ENSG00000273269, ENSG00000245958, CRB2, PRSS42P, NRSN1, ZIC4, KDM2A,
RNU2-51P, ENSG00000257883, BOD1L1, RPEL1, DCUN1D3, ABAT, DSP-AS1, ENSG00000230079, SLC22A15, NOD2, HERC4, FANCD2, ENSG00000260057, DNAJC17, RNU6-1038P, ENSG00000242242, DNAJC2, SERP1, LOC100418888, NME2, ENSG00000261299, MYB, ATXN2L, CAD, ENSG00000227398,
MTNAP1, OPN3, CYTH2, SAP30L-AS1, OCLN, YY1, AC103987.2, TMEM223, KIAA1217, AC106886.3, ENSG00000218175, RNU6-43P, ENSG00000232259, PANK2, RUNX1T1, SLC4A8, LMCD1, EDC3, CDAN1, METTL9, TMEM230, LINC01606, EBLN3P, PTENP1, RN7SL32P,
SON, CENPO, RCAN2, JHY, RLIMP3, ENSG00000249212, REEP5, CIB1, PIERCE1, DENND1B, POM121L13P, ENSG00000272146, PPIE, KANSL3, GPRC5C, ZSCAN10, CGN, BRAT1, RN7SL208P, MAGIX, CASP9, MSL1, TTBK1, PALM2, SHC1,
SAT2, GLO1, CACNA1G-AS1, AOPEP, ENSG00000216523, PPM1M, ENSG00000272384, CAPN15, ADAM15, LOC100288073, CCNB2, RPS2P7, UBE2B, SH3PXD2B, U2AF1L4, CAMK2G, DPY19L1, NTAQ1, LINC02731, IER5L, TM9SF2, DPF2, ENSG00000250103, TTK, RNF130,
HOXB5, SLC27A1, PGAM5, BLCAP, ALG9, SH3GLB2, SUMO1, B3GALT5-AS1, PPAN-P2RY11, AC022188.1, CANX, CSKMT, ENSG00000264644, C17orf114, ZNF507, CEBPA, THBS4-AS1, SLC36A4, CDC42EP4, ENSG00000267173, RUBCN, SLCO4A1-AS1, ZNF347, RNU6-288P, SNORD114-30,
SKOR1-AS1, MNT, COX5A, SYK, YLPM1, ENSG00000271173, AC113398.2, SNORD46, SH3TC1, ENSG00000261647, STOML1, ENSG00000253338, LACTB2-AS1, C16orf46, HOXA11-AS, GABPB2, ENSG00000225138, AC104417.2, ADM2, ENSG00000274430, SLC16A5, ENSG00000230658, ENSG00000253919, COPS4, TRIP12,
CABP7, NFATC2IP, DNAJC21, PHAF1, ASIC2, FOXN4, YIF1B, AK9, PSMF1, LOC100130612, NFATC3, MIR638, ENO4, ZAR1L, GNGT2, ENSG00000273340, SSH1, R3HCC1, KCTD7, CFTR, HPS4, PCGF5, DLX1, ENSG00000279509, LOC400622,
RNF5, COMMD3-BMI1, MIR619, AC010729.2, RIPOR1, ENSG00000254363, SMARCA2, ENSG00000266648, MARCHF10-DT, FMC1-LUC7L2, STARD10, ZNF432, GASK1B, ZNF439, EP400, LOC390251, NTRK2, WLS, ALMS1, ANKRD29, GLI2, ZNF252P, ARRDC3, ENSG00000267706, PTGER4,
SNRPA1, HK3, NAPB, RFX3, WDR72, RIMS4, ZNF702P, PAMR1, IL12A, JUND, SLC35E3, AP003900.1, CELSR3, AL139035.1, LINC02593, ITGB3, CNOT4, SLC7A2, KLHDC1, LINC02766, KSR1, ANKRD17, ENSG00000241810, HINT3, PRECSIT,
PCDHGB7, YEATS2, AC138932.2, ENSG00000274760, AL138762.1, ZNF283, ENSG00000259755, AAR2, MARCHF1, MRFAP1, DNAJA3, RNU1-31P, AACSP1, ANTXR2, DNAAF11, ERICH6, FOXF1, CHN2, SLAMF8, PAEP, TIRAP, SUPT3H, PINLYP, ENSG00000273004, ATRN,
DNAH9, LINC01359, CDC42, LDHA, AL360219.1, SPACA6, VAPB, ENSG00000249679, RN7SL364P, GATA6-AS1, KIF1A, CLPSL1, SMCO4, ENSG00000259630, ZFP28-DT, VPS26A, UTP11, LOC124903629, LINC01260, ZNF18, TGFBI, ENSG00000259370, TRIM11-AS1, TSGA10, CD151,
DEFB130C, LINC-PINT, NOL12, UGT1A1, MARVELD1, UFD1, ZBED3, LOC100533679, MIR22HG, ENSG00000215734, ATP6V1G2, EMC7, RAD18, EMSY-DT, ENSG00000244560, LINC01252, SMARCE1, LINC02609, TOR1A, HEATR5A-DT, MIX23, EFL1, DTX3, AC006450.2, GALNT14,
DCLRE1C, GAA, PCDHB3, PCBP2P3, LCMT1, GABRB1, CITED4, ARL6IP6, ENSG00000270614, SCAPER, PARS2, SHOC2, ENSG00000229782, TRIM60, GFRA2, FAUP4, ECD, AL390866.1, LRFN2, SPNS1, ENSG00000280257, COL24A1, ZNF639, CYB5R3, MAP1S,
ENSG00000254893, PASK, VMA22, RNU6ATAC, FST, SPTBN2, RSRC1, ENSG00000230833, C11orf68, RAE1, AMPD3, ENSG00000259522, PSG2, ENSG00000283549, UBE2Q1, TCEAL3, SNORD115-20, LHPP, ENSG00000214646, CYP4F11, C15orf61, MORN2, NME9, CYP2A7, FBXO17,
AL132857.1, NUDT6, FAM171A1, LRRC24, RAB3IP, TPD52L1, UBAP2L, KL, COASY, ENSG00000278050, WT1-AS, BATF3, XPOTP1, REN, ANKRD40, DUSP1, CDC37L1, REL, RNY3P1, MARK4, PAWRP1, KRIT1, JAK3, MIR4531, ENSG00000224669,
CYCS, QSOX2, ADAM32, MTMR14, IL17RB, ELK4, LRP12, TBPL2, RAB20, ENSG00000240790, ZBTB14, ENSG00000267001, IRAK1, ARRDC4, FAM222A, CCNB1IP1, SNORD25, DNAJC24, KDELR1, ANXA2, ADCY7, ENSG00000266296, ZNF692, UBE2D3, AC003102.1,
SLC45A4-AS1, CCDC191, QTMAN, LINC01819, FGD3, PAG1, NAXE, GDAP1L1, ZFR, BMPR1AP1, KAT2B, BBX, RBM33, RO60, LRP10, C1orf159, ANKRD16, TASOR2, DTNA, STK32A, ENSG00000263788, CACNG7, KRT72, PLXNB3, NOS3,
UPK3A, ENSG00000264845, AC008635.1, AC009154.2, MKRN3, ESYT1, RGR, AP001160.2, CPEB3, MIR130AHG, RNF32-DT, ZNF141, TUSC1, RN7SL323P, FAM53A, GOPC, GIMAP8, CRKL, PLAC9P1, AC005332.4, PTH1R, MLYCD, TSNAXIP1, RFKP6, BARHL1,
PTGFR, AC100835.1, ENSG00000255933, C5orf24, MED4, MEAF6, PLEKHG4, NFASC, ENSG00000279363, UTP4, FAM86MP, SEC61A2, CCDC80, CHAF1A, OR5M10, HNRNPC, NINL, ZNF485, DPY19L2P1, NCF4, FHOD1, ARHGEF3, LINC02352, SORT1, SMIM14-DT,
CCZ1, RPL7P49, TRIOBP, LOC105371789, ENSG00000237264, ENSG00000238287, MIR3132, ENSG00000260774, ZNF560, ENSG00000224647, MAP3K4, LINC02482, DNAJB4, KIAA1755, FOXD1, ENSG00000230039, LINC02314, ENSG00000272721, NSMCE1-DT, H3P3, UBA6, RPL36P20, NOTUM, ENSG00000255139, ENSG00000270706,
ZNF652-AS1, AC004466.1, BEX3, SNHG17, ENSG00000146521, EML2, VAMP4, TSNAX-DT, HSD3B7, LINC01589, KCTD2, ENSG00000279369, PINX1, USP3, TRIM56, KCNAB1, CIMIP1, TIPE1, ENSG00000253603, LOC100128334, MPHOSPH10P1, CCDC38, WDFY4, AC002398.2, TM6SF1,
LOC101930276, BDNF-AS, SRGAP3, STOML2, LRP2BP, HCG25, FKBP5, SAP30L, UBTF, TRIT1, ISCA1, TAF2, AL138995.1, NOVA2, SEMA3D, POC1A, NUP214, ENSG00000279296, HMGB3, PITX2, CCDC86P2, NDUFS7, ZMYND8, CASZ1, PCMTD2,
TOP2A, EIF3F, AC008763.1, WNT6, RIC1, ARHGEF18, MOSPD2, TMEM218, EMSY, COMMD1, ENSG00000227543, ADGRD2, GPR68, ELOA2, ENSG00000259433, HDAC11, GGT5, IGLVV-66, TMEM271, BIK, SRI, MRPL36, OAZ3, RNY4P30, RPL8P4,
DPY19L2P2, LINC02282, MIR17HG, ZMYM3, H2AC7, HERPUD2-AS1, PALLD, ZNF546, ADNP, PCSK6, CRYBG2, ENSG00000262728, DPM3, ENSG00000225293, MYEOV, ZNF687-AS1, ENSG00000258253, PRELID3B, CROCC, ITFG2, SLA, PRDX5, VDAC2, TSACC, FAR2,
BLTP3B, PLIN4, CDK11B, DAPK2, MISFA, CAV2, AC093503.1, AL592464.1, GNAL, ARFIP1, HLA-F-AS1, CPOX, CDKN2D, ENSG00000206549, MSL3, SPATA7, ENSG00000224505, APOBEC3D, HMGB2, CCDC171, RN7SKP175, AC026954.3, NRG2, ENSG00000259308, TPK1,
PLEKHA8, EOLA1-DT, SLC39A6, ARHGAP31, ENSG00000216966, TWF2, LPCAT1, LOC101927822, CAPN1-AS1, DCAF8, PSMB7, XTBD1, TM7SF2, RPL13P10, INTS5, ZBTB44-DT, TCEANC, TSPEAR, SLC41A3, ENSG00000256632, LINC00667, ZNF528, TNFRSF11B, ENSG00000233723, TMEM97,
AL365436.2, HOXC13, AC092468.1, GNB1L, AC022098.4, ECEL1, FHL1, KIF3A, EIF3J-DT, SLC9A4, PLRG1, ADAMTS10, AC092807.3, ENSG00000280277, TAC1, RPL9P28, ENSG00000186369, SERINC2, VTA1, ENSG00000235672, LINC01391, TFE3, BAZ2B, WNT7A, NUDT3,
ENSG00000241539, MTFR2, DEF8, NKIRAS1, KCNJ4, TTC23L-AS1, ENSG00000234699, ARMC2, KCNJ10, NFKB1, SMARCAD1-DT, SLC44A1, B3GALT9, NKD2, RASGRP2, LZTS3, SLC5A3, B9D2, LRRD1, CYB5R2, LOC100652758, ROR1, TNRC6C-AS1, XPNPEP3, CFAP44,
DCAF7, DCTD, TMPRSS9, ENSG00000227295, MIR6500, SDHA, EBP, SSPOP, XXYLT1-AS1, FAM86JP, PACRGL, SMG6, AC020558.2, MBOAT7, ENSG00000211674, MTCH1, COX4I2, AC126773.6, ENSG00000279430, ENSG00000227262, AC021491.1, AC006483.2, ENSG00000230097, UBE2E2-DT, RGS10,
CNBD2, LIMK2, ENSG00000224441, MCCC1, MRPL13, RRP15, KIF3B, LYST, PEG10, ENSG00000267063, KCTD16, TXK, BTN2A3P, ENSG00000257135, SNRPC, ULK4, HLA-DPB1, ENSG00000253429, NFYC, UBAC1, PNMA8C, RNF170, ENSG00000214330, SWI5, LINC01148,
FANCI, RNU4-83P, TAPT1-AS1, HHEX, ANP32B, AC022929.2, LINC01554, H2BC2P, LRP1, NUDT2, ZNF345, MSLN, ANKUB1, C5orf22, RPL21P45, BAHD1, LACTB2, GMDS, EZR, ENSG00000239432, MKRN4P, GORAB-AS1, CLDN16, PIH1D2, ANKRD50,
RARRES2P5, AL451085.1, NFXL1, TSPAN12, FAM86B2, CALU, ACOX2, CEP68, RASSF8-AS1, POLR1F, COL4A1, AC093249.2, TTLL3, XXYLT1, ZNF213, ENSG00000258038, ENSG00000232909, MAN1A2, SPI1, MTRF1LP1, ZNF829, ELMO2, NRAV, AC006111.2, MFSD8,
RNF217-AS1, SNX6, KCTD18, SHARPIN, DIP2B, SF1, FMO1, GAS2, CABLES1, JAG2, KRT78, EHBP1L1, SPAG6, PTPN13, ENSG00000254265, ESS2, TAX1BP1, MTATP6P20, ENSG00000226747, LHX1-DT, ATP8A2, CD59, ARHGAP29-AS1, ATOSB, PRR7,
KANSL2, COX5B, AC090425.3, ENSG00000260870, WDR76, AL117379.1, ENSG00000228816, TBC1D22B, COL5A3, ELF4, ENSG00000233915, ITPRID1, SLC75A1, IER5, ENSG00000213368, UCP2, ACAT2, ENSG00000277542, TMEM105, SNORA3A, SBF2, ZNF763, GPATCH11, HSPA12A-AS1, ENSG00000177447,
STIM2, MIR99AHG, LIFR, STIM2-AS1, TMEM132A, AIRE, ASB7, RPAP1, PINK1, RNU4ATAC15P, ARFGAP1, RAPGEF4, MBD1, PAIP2, ZNF830, HNRNPDL, ENSG00000239445, ITSN1, LEPR, ASCC1, AC118755.2, TBX10, ENSG00000178882, GTPBP3, ENSG00000224448,
ENSG00000226239, KDSR, CDH13-AS2, TAGAP-AS1, KANSL1, MIA3, RAB40AL, DNAH14, ENSG00000260350, LRRC46, CDKN2C, GPR62, ZNF407-AS1, POLR2I, ANKRD42-DT, KRTDAP, POLR2C, H4C1, TMEM258, ALOX15, C1RL, RNA5SP414, TUNAR, MRPS30, MIR4479,
DYM, ENSG00000233183, LINC02321, FAM229A, HDGFL3, MRPS34, CDKN2B-AS1, FTL, MIR148B, QKI, PITX1, BCAT1, EFHC1, CKAP5, LINC03062, GIPC1, AC100775.1, FAM227B, SNRPB, MAEA, AFAP1L1, TMEM109, AP5M1, TCF25, TIMELESS,
ENSG00000282995, ZSWIM7, ENSG00000254780, MRFAP1L2, NUP62, TTPAL, ZDHHC8BP, PLBD1, LRP2, ENSG00000256167, MYL12B, DNAH7, APIP, ZBTB20-AS1, PSMD8, DIRAS1, EMILIN2, MRPL47, PTPN21, SLC12A5, BX640514.1, IQSEC2, CDH3-AS1, POMT1, RAB33B,
CNGA1, C19orf12, BRD7P5, FCRLA, ENSG00000225870, WDR35-DT, KANK3, UBE2E1, SLC30A7, UPP1, FRG1CP, LPCAT4, VAX2, MIR4674, SGK1, AKR1A1, TMEM119, ENSG00000260668, GLRX5P3, ENSG00000234607, RNU6-422P, LOC107984643, LINC01925, NLRP3, CLIP2,
ENSG00000243024, DNAJA2, LZTS2, ENSG00000130703, LTN1, POLD3, MRPL44, CREBBP, MMP28, SCN11A, SMC4, DCTN6-DT, ENSG00000215199, EXOSC7, ERCC6L2, VPS51P19, FBXL5, FAM13A, DLG3, TMEM208, ENSG00000214888, CCT4, RAB11FIP3, NUMA1, CCNE2,
GLS2, AAMP, ACTR3C, AC026191.1, LIX1L, SEMA3F-AS1, DHX38, ENSG00000224807, ERG, ZNF48, ENSG00000255642, MSC, DDX11-AS1, RAB2A, FEZF1, HSPE1P22, KDM1B, FGGY, CCDC92B, TMEM74, TLE2, CISD1, ENSG00000213946, BCR, GIT2,
ZNF778-DT, ENSG00000230104, ENSG00000278872, CRAT, RPS15, GBGT1, SNTB1, OGFOD3, GRAMD1B, ENSG00000260682, RAB7A, P3R3URF-PIK3R3, TPST1, UQCRFS1-DT, ENSG00000259987, PLPP2, KANK2, INTS10, MGMT, NPHP3-ACAD11, ENSG00000235108, ULBP2, LY6D, ITPKC, SLC30A1,
ENSG00000213438, GSG1L, APPBP2, ENSG00000257364, MRC2, SARS2, ENSG00000248337, IFI27L1, LOC100288172, PIK3CD, TARBP1, SRR, OPCML, Z98884.1, SPTAN1, ZNF22-AS1, AL391069.3, TMEM161B, DHX58, LRRN2, ENSG00000255138, ZKSCAN1, ENSG00000215117, ENSG00000269110, ENSG00000267129,
MRPL15, CARMIL3, METTL5, ENSG00000236957, SLC17A7, FOXJ1, MRGBP, AC073314.1, ZNF844, FBXL8, UBE2I, TMEM14A, YAF2, VPS51, ZNF548, AL157904.1, CENPA, AL121761.1, RAB32, ENSG00000223920, SLC52A3, EMC2, SMURF2, SHROOM3, ENSG00000228702,
CTNND2, ENSG00000263126, SNED1, RALGPS2, ENPP7P4, VANGL1, AL355306.2, ANAPC13, ASIC1, PIGN, ZNF687, ENSG00000231808, AC093904.1, DBI, GAL3ST3, RPLP1, MEIOC, LTBP2, LINC03014, PRDM15, GALT, LOC100422497, ENSG00000250692, ENSG00000224861, ENSG00000258376,
LINC00904, AC007993.2, AC068189.1, NRGN, AC004839.2, ROCK2, ENSG00000283151, RING1, PRXL2B, KLHL9, KRT79, SNX33, SYNGR2, MORC4, PLD2, ENSG00000232230, AC027682.2, AC100791.3, ANO7, DTWD2, SEC24B-AS1, C10orf88, TPST2P1, MZF1, AC034102.6,
RMP24, RNA5SP413, AL137060.3, ENSG00000255369, NEIL3, ENSG00000256262, RNA5SP21, DDOST, AREG, REXO5, NT5C3AP1, CAMSAP3, HBP1, CEACAM7, LOC124907725, RAD51B, ADGRL2, CTAGE11P, NOX5, ZMYM5, PRSS36, VEGFB, SH3GLB1, SNORA41B, ZFAND1,
AC008870.3, MRPL9, EXOC3L1, ZNF358, SPHK2, BCL2L13, LLGL2, PKD1P6-NPIPP1, AP001107.4, FGF9, PDCD10, ENSG00000231741, ZFP64, KRTAP10-6, ENSG00000255054, KCNK3, WSCD1, PXDNL, ZMIZ1-AS1, TNNT2, LINC00839, ITPRIPL1, MARCHF2, CPT1A, OTUD7A,
EXOSC8, DAZL, ENSG00000240477, ROGDI, PABPC4, LINC02572, LCMT1-AS1, AC079313.2, HYAL2, CHLSN, FIS1, ZNF470, SPDL1, CASC11, LOC124901409, MIR1244-2, AP001893.3, MED29, USF3, ENSG00000271181, AAAS, SPATA3-AS1, DOK1, LINC01145, RANGRF,
MYRIP, ENSG00000256206, RBBP6, CCT6B, CLCNKA, SEC22A, CCDC170, TPM3, ENSG00000232241, TMEM14C, LOC105371824, USP12, MRPS24, ADAM18, LDLRAD3, FER1L4, RIPK2, SMC1B, THSD7A, LDOC1, RNF14P3, CALML4, NAPRT, FARP1, FAM87A,
LINC01567, AC067750.1, ENSG00000273596, TRAPPC12, GRAMD1A, ENSG00000234233, FBXO48, POGLUT3, BPGM, REPS2, ANO2, GABRB3, WIPI2, TCOF1, POLI, ENSG00000258186, EXT2, MT1JP, ALDH6A1, AC027031.2, ENSG00000280607, FGR, ENSG00000260493, RN7SL63P, AL161785.3,
RTP4, PLPP3, ENSG00000239985, SYT5, RNU2-6P, GLIS2, CRYM, AL627171.1, LMLN, ANKFY1, FBXO4, ENSG00000245552, SPATA17, ENSG00000254502, SHISA5, ADSL, CFAP161, AMPD2, HTRA1, CPB2-AS1, AC005332.1, S1PR1, MRPL28, LINC02722, FOXO3,
PENK, PRKAB2, DCLK1, TMA16, LINC01159, LRRC28, SNORA68, NALF1, MATN1, SUMO4, SIRT2, MAPKAP1, ROCK1, SNHG29, MTCL3, AC002310.2, LOC105371574, KNOP1, MIR5191, NETO1, CPEB2, ENSG00000267352, IRF9, VPS53, KRT5,
ALKBH3, CNEP1R1, DGUOK-AS1, ATP6V1B2, C6orf58, GALNT10, ADGRA3, ARPIN, MAGOHB, MOCOS, CCDC47, LRRC37A11P, PIP5K1A, NOM1, ZNF843, SPAST, KRTAP5-AS1, HR, ENSG00000277269, UNC93A, TAOK1, NPW, ENSG00000271047, SNHG28, SLC30A3,
TMEM145, DZIP1, FXR2, LOC100129422, LINC00028, ENSG00000229020, ENSG00000280132, SCARNA16, LGI2, UBR1, MIR381HG, ENSG00000215440, XRN2, AL121578.3, HOXC13-AS, GMIP, NAA20, MYLK2, ENSG00000213904, SLC35H1, GTPBP1, LGALS3BP, Z97653.1, AL008718.2, PDCD11,
ENSG00000246334, SMDT1, FKBP4, LRRC8E, B2M, ENSG00000175741, ENSG00000271365, PEX11G, ATXN10, SLC24A1, AMN1, VPS25, DEPDC4, RPL31P50, GTF3C1, CCDC85A, BFSP2, ENSG00000105793, FAM131C2P, AJUBA, GATD1, CDC42EP3, C8orf34-AS1, RNU6-1149P, C14orf119,
FNIP1, ENSG00000255230, GPR161, AC126763.1, MYPN, MIR4505, TRMT10C, LINC01247, ODAD3, AC134312.1, TLL1, LDLRAD4, MIR455, MRPL40, ENSG00000231991, CEP15, MT1H, ENSG00000260549, IQSEC3, LOC101927572, ENSG00000255234, LGALS1, MTDHP1, SLC9B2, SMIM19,
ITGB8, MGARP, AP3B1, NGLY1, KLF11, ENSG00000249266, IGFBP5, PGS1, DDX11L17, ENSG00000178146, RNU6-966P, ENSG00000282840, ENSG00000280987, TOM1L1, LCA5, RNU105C, CDC27, TTC22, JADE1, ADM, ENSG00000260537, AC108863.2, SLC9B1, LINC01978, TPP2,
CNTRL, AGER, DOCK7-DT, GTF3C5, DPM2, PAPSS2, FBXL4, ANKRD63, EMC6, GDPD2, DUSP14, SEMA6C, ZNF540, AC124283.1, SNORD49A, LOC375196, ENPP1, EEF2KMT, EVL, XRCC5, HSF2BP, LRRC58, LINC00857, STMN3, INPP5J,
DPYS, MIR4492, PPID, CDK5RAP2, NFATC2, ENSG00000213857, NPAT, SYT14, ENSG00000233543, ENSG00000272772, POLL, MIR5188, ETHE1, SLC9A1, TAOK3, ZNF143, ENSG00000225746, AC114488.3, ENSG00000233008, ZNF681, PCDHB2, ACOXL, SLC5A5, MSH4, MIR5708,
VIPAS39, ENSG00000219681, BAZ2A, PPP5C, GFPT1, RALGDS, AEBP1, ENSG00000283352, TTC12, MEGF9, AC025048.1, SNRPB2, IGHD, LINC00926, FBRS, ENSG00000225282, SGK2, TLX1, TMEM168, TXNL4B, LNCOC1, ARAP2, DDI2, PC, ENSG00000255883,
CYP2R1, CNDP1, ZMYND10, EPHA2, AC092119.3, RASSF1, MISP3, MIR4710, PVR, PLK4, RPS2P21, ENSG00000270666, MYO1E, RBM26-AS1, KLHDC4, ENPP3, TIMM8A, YPEL3-DT, MAT2B, CHMP1A, AC243829.1, AC009126.1, GTSE1, NRARP, TRPM2,
CDSN, CITED2, GDI2, APOC4, ENSG00000242147, CCDC39-AS1, ENSG00000260924, SNCA, ZNF451, TAF6, HIST1H3B, GSKIP, DACT3, CDIPTOSP, GATC, LRP11-AS1, ANOS1, ENSG00000278621, RPS8, NUDT21, SPAG1, DCTN4, LINC01431, GSDMD, NSFL1C,
IL12B, ABHD2, DCUN1D1, TMEM229A, ADGB, MXRA8, ENSG00000248587, PRR15, ARID4B, ANKK1, SEC23A-AS1, KCNIP4, ENSG00000245156, ENSG00000234383, PDXDC1, ENSG00000228340, CLEC17A, KALRN, ENSG00000186301, DNASE1, MICOS10-DT, CHD3, ECHDC1, DNAJB6, MTF2,
GRAMD2B, PAGR1, AL160411.1, ANKRD10, LOC124904640, TMEM123, RPS2P54, PJVK, AC084125.3, AC007663.3, GFRA3, TDRD15, GRM6, AC126755.3, PFKL, ENSG00000177855, TNS2-AS1, SIKE1, FRG1, AC017083.1, ENSG00000256030, TRIP11, UNC50, ARRB2, SSR4P1,
ZNF483, STARD7, SEPTIN4-AS1, VPS13D, MT1B, ACTR8, CAAP1, AC112219.2, KLF14, MIR1-1HG, CCDC33, PTGR3, CAMK2B, PYURF, ENSG00000253100, UGT1A4, RAP1GDS1, EGR1, LOC100996660, ATMIN, AC005609.2, H3-3A, ENSG00000258582, TMED4, OR10H1,
AP4M1, ADAMTS17, TMEM232, B4GALT6, ENSG00000275131, ENSG00000205716, SLC35A2, TNFRSF10B-AS1, ENSG00000226981, AQP3, MAP4K4, NEK10, ATN1, ENSG00000214347, AC021134.1, ENSG00000276087, MRPL46, AC069185.1, TMEM222, ZNF337, PRRC2C, PDGFRB, AL117335.1, RPUSD4, PLCXD3,
SHMT1, DENR, ENSG00000232161, NMRAL1, POMGNT2, IQCE, ENSG00000266013, RNU12, AC242426.2, CLOCK, ENSG00000223734, HMGN1P32, AL035425.2, XIAPP1, ENSG00000223799, MRPS11, ENSG00000280417
